# positive regulation of transcription, dna-templated

Organism: Homo sapiens
Source: Harmonizome dataset GO Biological Process Annotations 2015
Set type: biological process

Any process that activates or increases the frequency, rate or extent of cellular DNA-templated transcription. (Gene Ontology, GO_0045893)

Genes (1212):
AAMDC, AATF, ABHD14B, ABLIM1, ABLIM2, ABLIM3, ABRA, ACVR1, ACVR1B, ACVRL1, ADCYAP1, ADIRF, ADRB2, AFAP1L2, AFF1, AGO1, AGO2, AGRN, AGT, AGTR2, AHI1, AHR, AHRR, AICDA, AIRE,
AKIRIN2, AKNA, AKT1, ALX1, ALX4, ALYREF, ANKAR, ANKRD1, ANKRD49, APBB1, APOBEC1, APP, AR, ARF4, ARHGEF11, ARHGEF2, ARID1A, ARID1B, ARID3A, ARID3B, ARID3C, ARID4A, ARID4B, ARID5A, ARMCX3,
ARNT, ARNT2, ARRB1, ASCL1, ASF1A, ASH1L, ASH2L, ASXL1, ASXL2, ATAD2, ATAD2B, ATF1, ATF2, ATF3, ATF4, ATF5, ATF6, ATF6B, ATF7IP, ATMIN, ATOH1, ATRX, ATXN1, ATXN7, ATXN7L3,
AXIN1, BACH1, BAMBI, BARHL1, BARHL2, BARX2, BAZ1B, BCAS3, BCL10, BCL11B, BCL2L12, BCL3, BCL9, BCL9L, BCLAF1, BEX1, BHLHA15, BLM, BLOC1S2, BMAL1, BMAL2, BMP10, BMP15, BMP2, BMP3,
BMP4, BMP5, BMP6, BMP7, BMPR1A, BPTF, BRCA1, BRCA2, BRD4, BRD7, BRDT, BRPF1, BSX, BTG2, BTRC, CALCOCO1, CAMK1, CAMK4, CAMKK2, CAMTA2, CAND1, CAND2, CAPN3, CAPRIN2, CARF,
CASK, CAVIN4, CBFA2T2, CBFA2T3, CBFB, CCDC62, CCN1, CCNA2, CCNC, CCNE1, CCNH, CCNT1, CCNT2, CD28, CD38, CD3D, CD40, CD80, CD86, CDC73, CDH1, CDH13, CDK2, CDK5RAP2, CDK5RAP3,
CDK7, CDK8, CDK9, CDKN1C, CDKN2B, CDON, CDX1, CDX2, CDX4, CEBPA, CEBPB, CEBPD, CEBPE, CEBPG, CEBPZ, CELA1, CENPK, CEP290, CGA, CHD6, CHD8, CHEK1, CHEK2, CHP2, CHUK,
CHURC1, CHURC1-FNTB, CIITA, CITED1, CITED2, CITED4, CKAP2, CLOCK, CNBP, CNOT7, COL1A1, COPS5, CREB1, CREB3, CREB3L1, CREB3L2, CREB3L3, CREB3L4, CREB5, CREBBP, CREBL2, CREM, CRIPTO, CRLF3, CRTC1,
CRTC2, CRTC3, CRX, CSF3, CSRNP1, CSRNP2, CSRNP3, CSRP3, CTBP2, CTCF, CTCFL, CTNNB1, CTR9, CUX1, CXCL10, CXXC1, CYTL1, DAB2, DAB2IP, DBP, DCAF6, DDIT3, DDN, DDX17, DDX39B,
DDX3X, DDX41, DDX5, DEAF1, DHX33, DHX36, DLL1, DLX2, DLX3, DLX5, DMRT1, DNAJC2, DNM2, DRD2, DRD3, DVL1, DVL2, DVL3, DYRK1B, E2F1, E2F3, E2F4, E2F5, E2F7, E2F8,
EAF2, EAPP, EBF1, EBF2, EBF3, EDF1, EDN1, EGF, EGFR, EGR1, EGR2, EHF, EIF2A, EIF2AK3, ELF1, ELF2, ELF3, ELF4, ELF5, ELK1, ELK3, ELL, ELL3, ELOC, EN1,
EN2, ENY2, EOMES, EP300, EPAS1, EPC1, EPCAM, EPO, ERBB2, ERBB4, ERCC2, ERCC3, ERCC6, ESR1, ESRRA, ESRRB, ESRRG, ETS1, ETS2, ETV1, ETV2, ETV4, ETV5, ETV6, EVX1,
EYA1, F2R, F2RL1, FADD, FAM170A, FBXW11, FEV, FEZF1, FEZF2, FGF1, FGF10, FGF2, FGF23, FGF4, FGFR2, FHL2, FHL5, FHOD1, FLCN, FLI1, FOS, FOSL1, FOXA1, FOXA2, FOXA3,
FOXC1, FOXC2, FOXD1, FOXD3, FOXE1, FOXF1, FOXF2, FOXH1, FOXI1, FOXJ1, FOXJ2, FOXK1, FOXK2, FOXL2, FOXM1, FOXN4, FOXO1, FOXO3, FOXO4, FOXP3, FSHB, FSTL3, FUBP1, FUBP3, FZD1,
FZD2, FZD4, FZD5, FZD7, FZD8, GABPA, GABPB1, GABPB2, GAL, GALR1, GALR2, GALR3, GATA1, GATA2, GATA3, GATA4, GATA5, GATA6, GCG, GCM1, GDF2, GDF6, GDF7, GDNF, GLI1,
GLI2, GLI3, GLIS1, GLIS2, GLIS3, GLMP, GNL3, GPBP1, GPBP1L1, GPER1, GREM1, GRHL1, GRHL2, GRHL3, GRIN1, GRIP1, GSK3A, GSK3B, GSX1, GTF2A2, GTF2F1, GTF2H1, H2AZ1, HAND1, HAND2,
HAS3, HAX1, HCFC1, HDAC1, HDAC2, HDAC3, HDAC4, HDAC5, HDGFL1, HEATR1, HELT, HELZ2, HES1, HES3, HES5, HEXB, HEY1, HEY2, HEYL, HGF, HHEX, HIF1A, HINFP, HIPK2, HIVEP3,
HJV, HMBOX1, HMGA1, HMGA2, HMGB1, HMGB2, HMGN1, HMGN5, HNF1A, HNF1B, HNF4A, HNF4G, HNRNPAB, HNRNPD, HNRNPK, HOXA1, HOXA10, HOXA11, HOXA13, HOXA2, HOXA5, HOXA7, HOXB1, HOXB4, HOXB5,
HOXB9, HOXC11, HOXC13, HOXD10, HOXD13, HOXD8, HOXD9, HRAS, HSF1, HSF2, HSF4, HSPA5, HYAL2, ICE1, ICE2, ID2, ID4, IFI16, IFNB1, IFNG, IFNL1, IFT74, IGBP1, IGF1, IGF2,
IHH, IKBKB, IKBKG, IKZF1, IKZF2, IKZF4, IL10, IL11, IL17A, IL17F, IL1A, IL1B, IL2, IL23A, IL25, IL26, IL31RA, IL33, IL4, IL5, IL6, ILF2, ILF3, ILK, ING1,
ING2, ING5, INHBA, INO80, INPP5K, INSIG1, INSIG2, IRAK1, IRF1, IRF2, IRF2BPL, IRF4, IRF5, IRF6, IRF7, IRF8, ISL1, ITGA6, ITGA8, ITGB1BP1, JADE1, JAG1, JAK2, JAK3, JUN,
JUNB, JUND, JUP, KAT2A, KAT2B, KAT5, KAT6A, KAT6B, KAT8, KDM1A, KDM3A, KDM5A, KDM6B, KDM7A, KDM8, KLF1, KLF12, KLF13, KLF15, KLF2, KLF4, KLF5, KLF6, KLF7, KMT2A,
KMT2B, KMT2D, KMT2E, KPNA6, LBH, LDB1, LDB2, LEF1, LEO1, LGR4, LHX1, LHX2, LHX3, LHX5, LIF, LILRB1, LMO1, LMO2, LMO4, LMX1B, LPIN1, LPIN2, LPIN3, LRP5, LRP6,
LUM, LYL1, MAD2L2, MAF, MAFA, MAFB, MAGED1, MAML1, MAML2, MAML3, MAMSTR, MAP2K1, MAP2K3, MAP2K5, MAP3K2, MAPK1, MAPK14, MAPK3, MAPK7, MAPK9, MAPRE3, MAVS, MAZ, MBTPS2, MC1R,
MCF2L, MCIDAS, MDFIC, MDK, MECOM, MECP2, MED1, MED10, MED12, MED12L, MED13, MED14, MED16, MED17, MED21, MED24, MED25, MED30, MED4, MED6, MEF2A, MEF2C, MEF2D, MEIS1, MEIS2,
MEIS3, MEN1, MEOX1, MEOX2, MESP1, MESP2, MET, MICAL2, MITF, MIXL1, MKX, MLLT10, MLLT11, MLXIPL, MMS19, MNAT1, MORF4L2, MOSPD1, MRPL12, MRTFA, MRTFB, MSGN1, MSTN, MSX1, MT3,
MTA2, MTF1, MTF2, MTOR, MUC1, MYB, MYBL1, MYBL2, MYC, MYCN, MYDGF, MYF5, MYF6, MYO6, MYOCD, MYOD1, MYOG, MYRF, MYSM1, MZF1, NAA15, NAA16, NAMPT, NANOG, NAT14,
NCK1, NCK2, NCOA1, NCOA2, NCOA3, NCOA4, NCOA6, NCOA7, NDP, NEK4, NEUROD1, NEUROD2, NEUROD6, NEUROG1, NEUROG2, NEUROG3, NFAT5, NFATC1, NFATC2, NFATC2IP, NFATC3, NFATC4, NFE2, NFE2L1, NFE2L2,
NFIA, NFIB, NFIC, NFIX, NFKB1, NFKB2, NFKBIA, NFYA, NFYB, NFYC, NHLH1, NHLH2, NIF3L1, NIPBL, NKX2-1, NKX2-2, NKX2-3, NKX2-5, NKX2-8, NKX3-1, NKX6-1, NLRC5, NOBOX, NOD2, NODAL,
NOG, NOL11, NOS1, NOTCH1, NOTCH4, NPAS2, NPAS3, NPAS4, NPAT, NPNT, NR1D1, NR1D2, NR1H2, NR1H3, NR1H4, NR1I2, NR1I3, NR2C2, NR2E1, NR2E3, NR2F1, NR2F2, NR3C1, NR4A1, NR4A2,
NR4A3, NR5A1, NR5A2, NR6A1, NRF1, NRIP1, NRL, NSD1, NTF3, NUCLEOLIN, NUFIP1, NUP62, OGT, ONECUT1, ONECUT2, ONECUT3, OSM, OSR1, OSR2, OTX1, OTX2, OVOL2, P2RY1, PADI2, PAF1,
PARK7, PARP1, PATZ1, PAX1, PAX2, PAX3, PAX5, PAX6, PAX7, PAX8, PAX9, PAXBP1, PAXIP1, PBX1, PBX2, PBX4, PCBD1, PCBD2, PCID2, PDGFB, PDX1, PELP1, PER1, PF4, PFN1,
PGR, PHB1, PHF2, PHF5A, PHF8, PHIP, PHOX2A, PHOX2B, PIAS1, PIAS2, PICALM, PID1, PIK3R1, PIK3R2, PIM2, PITX1, PITX2, PITX3, PKD1, PKD2, PKNOX1, PLA2G1B, PLAC8, PLAG1, PLAGL1,
PLAGL2, PLCB1, PLSCR1, POMC, POU1F1, POU2F1, POU2F2, POU2F3, POU3F1, POU3F2, POU3F3, POU4F1, POU4F2, POU4F3, POU5F1, PPARA, PPARD, PPARG, PPARGC1A, PPARGC1B, PPM1A, PPP1R12A, PPP1R15A, PPP3CA, PPP3CB,
PPP3R1, PPRC1, PRDM16, PRDM9, PRKD1, PRKD2, PRKDC, PRKN, PRMT2, PROP1, PROX1, PRPF6, PSEN1, PSMC5, PSMD9, PSRC1, PTF1A, PTGES2, PTH, PUS1, PYGO1, RAI1, RAN, RARA, RARB,
RARG, RASL11A, RAX, RB1, RBL1, RBM15, RBMX, RBMXL1, RBPJ, RBPJL, REL, RELA, RELB, REST, RET, RFC1, RFX3, RFX4, RFX6, RFXANK, RFXAP, RGCC, RGMB, RHOG, RHOQ,
RIGI, RIPK1, RIPK2, RLF, RNASEL, RNF10, RNF111, RNF14, RNF187, RNF20, RNF4, RNF6, ROR2, RORA, RORC, RPRD1B, RPS27A, RPS6KA1, RPS6KA3, RPS6KA4, RPS6KA5, RPTOR, RREB1, RRN3, RSF1,
RTF1, RTRAF, RUNX1, RUNX2, RUVBL2, RXRA, RXRB, RXRG, S1PR1, SAFB, SALL1, SALL4, SATB2, SBNO2, SCAP, SCX, SEC14L2, SENP1, SENP2, SERPINE1, SERPINF2, SERTAD1, SERTAD2, SERTAD3, SETD3,
SETSIP, SETX, SFRP1, SFRP2, SHH, SHOX2, SIN3A, SIRT1, SIRT2, SIRT7, SIX1, SIX2, SIX3, SIX4, SIX6, SKAP1, SKI, SKIC8, SLC11A1, SLC30A9, SLC40A1, SLC9A1, SMAD1, SMAD2, SMAD3,
SMAD4, SMAD5, SMAD7, SMAD9, SMARCA1, SMARCA2, SMARCA4, SMARCAD1, SMARCB1, SMARCC1, SMARCC2, SMARCD1, SMARCD3, SMO, SMYD3, SNAI1, SNW1, SOHLH1, SOST, SOX10, SOX11, SOX12, SOX15, SOX17, SOX18,
SOX2, SOX4, SOX5, SOX6, SOX7, SOX8, SOX9, SP1, SP100, SP3, SP7, SPAG8, SPDEF, SPEN, SPI1, SPIC, SQSTM1, SRC, SREBF1, SREBF2, SRF, SRY, SS18, SS18L1, SSBP3,
STAT1, STAT3, STAT4, STAT5A, STAT5B, STAT6, STING1, STK16, SUB1, SUPT16H, SUPT3H, SUPT4H1, SUPT5H, SUPT6H, TADA3, TAF1, TAF15, TAF1L, TAF2, TAF4, TAF7, TAF8, TAF9, TAL1, TARDBP,
TASP1, TBK1, TBL1X, TBL1XR1, TBP, TBR1, TBX1, TBX19, TBX20, TBX21, TBX3, TBX5, TBX6, TBXT, TCEA1, TCEA2, TCF12, TCF21, TCF3, TCF4, TCF7L1, TCF7L2, TEAD2, TEAD3, TEF,
TERT, TESC, TET1, TET2, TET3, TFAM, TFAP2A, TFAP2B, TFAP2C, TFAP2D, TFAP2E, TFAP4, TFB2M, TFDP1, TFDP2, TFE3, TFEB, TGFB1, TGFB1I1, TGFB3, TGFBR1, THOC1, THOC5, THRA, THRAP3,
THRB, TLR2, TLR3, TLR4, TLR9, TLX1, TNF, TNFRSF1A, TNFSF11, TNFSF8, TNIP1, TNIP2, TNKS, TNNI2, TOP2A, TOPORS, TOX3, TP53, TP53BP1, TP53INP1, TP53INP2, TP63, TP73, TRAF6, TRERF1,
TRIAP1, TRIM16, TRIM24, TRIM28, TRIP4, TSC2, TTC5, TWIST1, TXK, UBA52, UBB, UBC, UBE3A, UBTF, UHRF1, USF1, USF2, USP16, USP21, USP22, UTF1, UTP15, VDR, VEGFA, VGLL2,
VHL, VSX2, WAC, WBP2, WDR5, WNT1, WNT10B, WNT11, WNT2, WNT3A, WNT4, WNT5A, WNT6, WNT7A, WT1, WWOX, WWTR1, XBP1, XRCC6, YAF2, YAP1, YBX1, YEATS4, YWHAH, ZBED3,
ZBTB16, ZBTB17, ZBTB38, ZC3H8, ZEB1, ZEB2, ZFAT, ZFP90, ZFPM1, ZFPM2, ZIC1, ZIC2, ZIC3, ZKSCAN3, ZMIZ1, ZMIZ2, ZNF148, ZNF268, ZNF281, ZNF287, ZNF292, ZNF326, ZNF384, ZNF398, ZNF423,
ZNF462, ZNF496, ZNF516, ZNF639, ZNF711, ZNF746, ZNF750, ZP3, ZPR1, ZSCAN21, ZXDA, ZXDC

Link: http://amigo.geneontology.org/amigo/term/GO:0045893
